Kinase: MLK2 (mitogen-activated protein kinase kinase kinase 10)
Species: Homo sapiens
Database: KEA3, The Kinase Library library
Content: substrates predicted from peptide-array kinase motifs

Predicted substrates (766):
BRAP, AMOTL1, JPT2, MYH8, CLDN4, EIF2S2, LRFN4, NOTCH2, SLC12A7, PHF21A, TCF25, SYK, DDX5, ERBIN, HMGA2, NUSAP1, MYL9, VDR, EPS8L2, HDDC2, ANLN, NRBF2, GJB1, BARD1, KLF10,
UIMC1, GRAMD1A, DNAJC3, MCRIP2, CDC20, MYC, NDC1, ARAP3, KMT2A, DMAP1, ARHGAP10, MITF, ZYX, PKP3, SYN1, CYP3A7, SHC1, LRCH2, DNM2, BAIAP2L2, CCAR1, CYP3A4, LBR, NAT10, SLC4A1,
TNFRSF4, MTCL1, BIN1, INCENP, VPS13B, MAP7, RPL18, PCNP, CDC42BPA, RHPN2, XPA, RNF40, CERT1, MKI67, PSD, HNRNPA0, PALLD, CDC42EP4, TRIM25, ZSWIM8, COQ9, LRBA, PKM, CNOT12, PHLPP1,
RGPD8, MYOM1, DST, TBXA2R, LARP1, MED13, ARHGAP42, RBMX, HNRNPUL1, MAP2K2, KLF5, ELF2, SHROOM1, PIKFYVE, LRP2, MAP1S, BCL9L, SLC19A2, TERF2IP, FAM219B, GTF3C2, PLEKHG4, BICRA, FASN, RSL1D1,
CHEK2, MKNK2, APP, SGO1, EIF4G2, CEP164, CCNE1, ACTC1, TBL1XR1, CARHSP1, EHMT2, NDUFB10, CITED2, FXR2, PKMYT1, FARP2, GTF3C1, TAF4, PARD3, CA3, DTL, PABPN1, CDK13, TUBB2B, IDH2,
FMNL2, PHLDB2, PARP1, PHF8, DEAF1, EIF4ENIF1, CDCA2, UBAP2L, YBX3, KIAA1671, MINK1, RBM15B, TRIM24, EML3, DPP3, SRRM1, CENPA, SRRM3, CDK11B, ZNRF2, PDCD11, ACAP1, HAUS8, MARK3, PRKCD,
SEC16A, SPTB, MOSPD3, MED1, H4C13, ARID2, FOXK2, USP32, BDP1, ARVCF, TRIP12, DDX56, PDE3A, DDX10, SOS1, NELFE, MAPRE2, YES1, ITCH, CCDC9, LRRFIP2, ARHGAP45, MYH1, TNRC6B, ACTG1,
SH3BP4, POLDIP3, ARID1A, TNS2, EAPP, ARHGAP17, CAP1, PGAM1, HCN2, AFF4, PHC3, TBC1D5, EHBP1, SART1, VPS13D, PPP1R13L, NUMB, CDK11A, RPTOR, FXYD3, CPSF7, NKX3-1, H4C15, EEF2K, H4C12,
CDK12, NUMA1, SOX10, RIPOR3, NCOR1, VANGL1, DVL3, TNRC6C, DYNC1LI2, TOM1, TARDBP, IGF2BP2, MAP7D1, ADRA1D, CMKLR1, TAF3, SORBS3, TNRC18, BAIAP2, TUBB8, TAF6, DOT1L, RAP1GAP, PTPN11, TNS1,
SRSF9, CUL4B, TSEN54, SH3PXD2B, USP9X, LMNA, FN1, SSB, AKAP17A, CSTF2T, CSDE1, IKZF1, ATP7B, RBSN, DIAPH1, CD6, TRAPPC14, FCHSD2, PHF6, RGPD5, STK24, FUS, BANK1, PRRC2A, EP400,
ZNF106, ZC3HC1, RIN3, PTPN23, SUGT1, BLTP3B, EIF4B, RALGPS2, ETHE1, PKP1, TBC1D4, PER1, NSMCE3, TRIM9, MIS18BP1, SGK1, NUP98, H4C1, PDLIM4, EVL, PAPOLA, IRS1, SIRT2, SIAH1, TAF6L,
PTGDR2, INVS, BLM, COBLL1, EMILIN1, NHSL3, CLTB, KIF24, ADD3, FKBP15, YAP1, RGPD6, MTX1, CDK16, ADSL, CENPT, PHIP, AKAP12, PLIN4, SCML2, CTNNA1, ADCY5, AXIN1, TMCO1, CLCN1,
SRCIN1, FOXO3, ENO3, MYH2, FANCD2, CSNK1E, ACTA1, VRK2, CCT8, NFKB1, SYNPO2L, RIF1, NDE1, GJA1, EP300, APIP, TRA2A, VIM, MARK2, SCYL2, KDM5B, FGF2, PPP1R3E, CD5, TBX3,
H4C14, IFI16, RRP8, PYGO2, PGBD3, SYNPO, SYNPO2, PBX1, H4C6, INTS9, HNRNPA3, CEP170B, TIA1, WNK1, TFEB, ARHGEF17, ADD1, MED14, BCL11B, WDFY1, SHROOM2, GIT1, PITPNM1, SH2D4B, CEP135,
H4C5, ENO1, PDE4A, ETS2, RPP30, WDR91, C2CD2L, CYP3A5, SCFD1, KIF11, DAGLA, UNC5B, MAPT, NUP107, PCDH1, FOXJ2, PKD2, PAK6, STARD8, SCAF1, JUNB, LTB4R, H2AC13, CEBPA, SASH1,
MDH1, SEC24C, CPEB4, BRD4, BIRC6, SCNM1, SYMPK, SETD2, TRPS1, FRMD8, PITPNA, DDX3Y, GLIPR2, SETD5, KCTD10, TRMO, NOC2L, ZMYM3, TUBB3, PRUNE2, POM121C, TBC1D31, CRMP1, MAP4, NUP35,
NCAPH, TPR, ADAR, TMPO, TUBB8B, BCLAF1, SIN3A, HSPA8, OGFR, ATXN2L, SVIL, NEK6, MACF1, RAI1, LSM14A, POLE, MEPCE, FRK, KNG1, ZC3H4, SMTNL2, LYSMD2, KAT7, ATN1, CXADR,
RADIL, H4C8, PPIP5K1, ZNF24, STIL, KCNQ3, MYBBP1A, HMGXB3, ABI1, CKAP2, CREM, MOV10, FLNC, KCNK12, MDC1, TTF2, ARHGAP11A, H2AC16, DRD3, SHROOM3, TLK1, PEX16, PUM1, EIF4G1, SMARCA5,
REPS1, HNRNPLL, SENP3, TIPRL, BRD2, APLNR, INPPL1, NIFK, PEX13, FGA, MAP3K11, AHNAK, UTP23, COPE, NKTR, FLNA, MFSD2B, BORCS6, C2CD5, GPATCH8, EYA4, TNS3, H2AC15, ROCK1, PPFIBP1,
PPP1R2B, HSPA9, MYH9, JPT1, GATA1, RAD54B, GTSE1, PPHLN1, DPYSL2, EEF1D, CDC6, PHF2, PLEKHG3, ARHGEF11, MYPN, CRTC2, LMO7, VASP, PIK3R2, PLEC, PRAG1, NOTCH4, ZAP70, STXBP3, ZNF114,
FRAS1, HIVEP3, DDX6, SLC9A1, PKP4, PPP1R2, ACTG2, CP, HNRNPA1, FNBP1, PEAR1, ARHGAP4, EEF1G, CA2, AMOTL2, NEDD4, CAMSAP3, SOWAHD, ABLIM1, DLG5, ARHGEF26, H4C3, RBM25, MYH6, ATXN1L,
IDH1, DVL1, GTF2F1, CDCA3, GAS7, TAGLN, CLASP2, SPTBN1, AFF1, NCOA5, ITPRID2, CLK3, STK38L, LRRK2, DDX17, NECAB2, DDX3X, EWSR1, TUBB4A, SUPT5H, PRPF40A, GYS1, PIMREG, IP6K1, PTPRU,
HECTD1, VPS72, PTPRA, CBX8, RAVER1, PHB2, MATR3, KRT18, POM121, NOLC1, NFATC4, TGFB1I1, H4C4, TRA2B, ADRA2A, TCF20, EIF4H, DDIAS, TP53, STAMBPL1, PCK2, MYH7, TSPAN10, HECTD3, UNK,
PDLIM3, ZMYND8, ASAP1, TTN, PLCB1, PLIN5, ADRA1A, FOXK1, CYP3A7-CYP3A51P, SLU7, DAB2, LRRFIP1, SRRM2, MICALL1, RBMXL1, MAP4K1, TAF2, ZC3H13, NDFIP2, BORA, FRMD4B, RPA1, CAV2, POU2F1, MAP3K3,
SELP, EML4, UNC13D, VTN, MTUS1, TMEM233, H4C2, TXLNA, KHSRP, SPEN, HNRNPA2B1, SOX13, ARHGEF5, HDGF, NUP153, DAXX, TACC2, JMJD1C, ACBD3, PPIA, ACTB, RANBP2, EXOC1, SF3B1, PAF1,
ZNHIT1, CAMSAP1, ARHGAP18, FAM178B, LRFN1, PLCH1, CDC26, EZHIP, ZBTB3, MAP3K1, CD226, SLCO4A1, PRRC2B, CTNNB1, CLINT1, EEA1, KMT2C, ARHGEF16, COBL, H4C11, LDB1, IRF2BP2, MICAL1, RANGAP1, RPS17,
HASPIN, ARHGAP22, ACTA2, CDC42EP1, PIP4K2A, KIF2C, SPATS2L, DNTTIP2, FMR1, USP43, TUBB4B, DOK7, SFSWAP, BORCS8, IRS2, H2AC17, TGM1, CDC23, DCBLD1, PKP2, SIPA1L1, TUBB6, LY75, ZDHHC5, EGLN2,
OSBPL11, RPL5, NOP2, STK38, GPRC5A, MORC3, TUBB2A, TAF7, HNRNPU, THSD1, YIF1A, SLC30A6, DCP1A, HNRNPL, TUBB, EIF3E, PGAM2, BAG3, PATZ1, TSC22D4, IQCE, RBM26, BUB1, THRAP3, GSDMD,
KIF22, BRD3, USP33, DERL1, IRS4, TSSC4, CEP95, ERCC6L, MET, PPP1CA, BNIP3, SPRY2, APC, BCCIP, NABP2, SKAP2, MPLKIP, SYT6, BLVRA, KLHL36, RAB2B, CHCHD3, RASSF1, AURKA, PPP6R3,
SPAG5, STRA6, ATXN1, PAM, CBL, VCP, FMNL3, EFNB3, H2AC11, CHAMP1, ZC3H14, DCLK2, SACK1H, UBE2O, DCLK1, SIAH2, DGAT1, ARHGAP39, CCDC86, RPL4, NF1, RASGRP2, KCNA5, TJP1, CACNB1,
UVRAG, DENND2B, MYH3, DOCK9, MYO1E, H4C9, ZNF830, SLTM, PCYT1A, PARD3B, TIAL1, PLPP1, SRSF2, INF2, SCN5A, CHAF1B
